# histone binding

Organism: Drosophila melanogaster
Source: Gene Ontology annotations
Aspect: molecular function
Evidence codes: IBA biological aspect of ancestor; IC inferred by curator; IDA direct assay; IEA electronic annotation; IPI physical interaction; ISS sequence or structural similarity; NAS non-traceable author statement; TAS traceable author statement

Binding to a histone, any of a group of water-soluble proteins found in association with the DNA of eukaryotic or archaeal chromosomes. They are involved in the condensation and coiling of chromosomes during cell division and have also been implicated in gene regulation and DNA replication. They may be chemically modified (methylated, acetlyated and others) to regulate gene transcription.

Genes annotated directly (18):
- Caf1-105 (Chromatin assembly factor 1, p105 subunit): contributes to, IC PMID:11533245
- Caf1-180 (Chromatin assembly factor 1, p180 subunit): contributes to, IC PMID:11533245
- Caf1-55 (Chromatin assembly factor 1, p55 subunit): enables, IDA PMID:21550984; IBA
- Cap-D3 (Chromosome associated protein D3): enables, IBA; IEA
- CG7457 (uncharacterized protein): enables, ISS
- Chro (Chromator): enables, IPI with FB:FBgn0001195 PMID:22203189
- Df31 (Decondensation factor 31): enables, IDA PMID:7737122
- Hpf1 (Histone PARylation factor 1): enables, IEA; IBA
- LKRSDH (Lysine ketoglutarate reductase/saccharopine dehydrogenase): enables, IDA PMID:18695041
- mil (milkah): enables, IDA PMID:23454210; IBA
- Nap1 (Nucleosome assembly protein 1): enables, IDA PMID:23454210; IDA PMID:25228646; IDA PMID:8649423; TAS PMID:9230310; 1 more
- Nlp (Nucleoplasmin): enables, IDA PMID:25228646; TAS PMID:9230310; IBA
- Nph (Nucleophosmin): enables, IDA PMID:25228646; IBA
- P32 (P32): enables, IDA PMID:25228646
- Parp1 (Poly-(ADP-ribose) polymerase 1): enables, IPI with FB:FBgn0001196 PMID:17827147; IPI with FB:FBgn0001198 PMID:17827147; IPI with FB:FBgn0001199 PMID:17827147; IPI with FB:FBgn0001200 PMID:17827147
- Phf7 (PHD finger protein 7): enables, IPI with FB:FBgn0001199 PMID:22595675
- Stat92E (Signal-transducer and activator of transcription protein at 92E): enables, IDA (has input FB:FBgn0001195) PMID:25177369
- Su(var)205 (Suppressor of variegation 205): enables, NAS PMID:12771122

Genes annotated directly: enables, IEA (4):
Alh, brm, Daxx, Hat1

Genes annotated directly: enables, IBA (35):
asf1, Cap-D2, CG2652, CG3491, CG3708, CG43902, CG5815, CG8677, Chd1, Chd3, D12, Dek, dikar, dom, ear, fs(1)h, Gas41, Ino80, kis, l(3)mbt, Lint-O, Mapmodulin, Mi-2, mor, Nasp,
ph-d, ph-p, Samuel, Scm, Set, Sfmbt, sno, Spt6, Ssrp, tbrd-1

Complexes and other annotated entities (1):
- Chromatin assembly factor 1 complex: enables, IDA PMID:11533245

Identifier: GO:0042393
Parent terms: is a protein binding
